Organism: Sus scrofa
Source: Gene Ontology annotations
Aspect: biological process
Evidence codes: IBA biological aspect of ancestor; IEA electronic annotation

Genes annotated directly (3):
- CNKSR2 (connector enhancer of kinase suppressor of Ras 2): involved in, IBA; IEA
- INSYN1 (inhibitory synaptic factor 1): involved in, IEA
- MYO9A (myosin IXA): involved in, IEA

Further genes annotated to more specific terms (20):
- A0A287A4G3
- C1QL2 (complement C1q like 2)
- C1QL3 (complement C1q like 3)
- CADM1 (cell adhesion molecule 1)
- CNTNAP1 (contactin associated protein 1)
- CRK (CRK proto-oncogene, adaptor protein)
- CRKL (CRK like proto-oncogene, adaptor protein)
- DLG1 (discs large MAGUK scaffold protein 1)
- DLG2 (discs large MAGUK scaffold protein 2)
- LRRC4 (leucine rich repeat containing 4)
- MPP2 (MAGUK p55 scaffold protein 2)
- NLGN1 (neuroligin 1)
- NRXN1 (neurexin 1)
- NRXN3 (neurexin 3)
- NTNG2 (netrin G2)
- PRICKLE1 (prickle planar cell polarity protein 1)
- SHANK1 (SH3 and multiple ankyrin repeat domains 1)
- SYNGAP1 (synaptic Ras GTPase activating protein 1)
- TANC2 (tetratricopeptide repeat, ankyrin repeat and coiled-coil containing 2)
- TMEM108 (transmembrane protein 108)

GO term: postsynaptic specialization organization
A process that results in the assembly, arrangement of constituent parts, or disassembly of a postsynaptic specialization, a structure that lies adjacent to the cytoplasmic face of the postsynaptic membrane.
Identifier: GO:0099084
Synonyms: post synaptic specialization organization; post-synaptic specialization organization; postsynaptic specialization organisation
Parent terms: is a organelle organization; part of postsynapse organization
Child terms with annotated genes: postsynaptic density organization (17); postsynaptic specialization assembly (9)
